Transcription factor: HOXA13 (homeobox A13)
Species: Homo sapiens
Database: ChEA3 tissue library, colon
Content: genes co-expressed with the factor in samples of this tissue

Co-expressed genes (300):
NDFIP2, LRATD1, CMTM4, EPS8, POF1B, XK, LGR4, ARHGAP32, SH3BGRL2, MAP7, PYGB, TRPM6, GALNT12, DSG2, PARM1, GNE, CFTR, SLC25A24, PKP2, ZDHHC23, FZD5, TMEM168, DLG3, C1orf21, ATP8B1,
MACIR, SLC9A2, SGK2, LRRC1, RIMKLA, GPD1L, UGP2, ZDHHC3, CLCN3, MYB, GPA33, NOX1, SLC35A3, ERBB3, SOWAHB, EPB41L4B, CLMN, TFCP2L1, SLC35D1, AMACR, NIPAL2, ABHD17C, RAVER2, CD164, DHX32,
PANK1, SPAG1, MYO5B, CASD1, GPRIN2, NET1, AKAP1, PAQR8, VPS36, TSPAN3, PNRC2, AK3, NAPEPLD, CDC50B, FAM110C, HNF4A, VAV3, USP54, SATB2, SCNN1A, EPCAM, RBM47, C1orf226, KIF16B, GALNT3,
CMAS, HEPH, MOB3B, B3GALT5, GFPT1, CDH1, DYRK2, HHLA2, IRF6, TM9SF3, PRR15, CNNM4, P2RY1, SERINC5, GOLPH3L, ATP10B, CDH17, SH3D19, CTNND1, MAL2, LIPH, CANT1, CDS1, VDR, EFCAB14,
EVX1, THRB, LNX2, UQCRC2, HOOK1, GPBP1L1, PLEKHA6, OTULINL, PARP4, LRRC31, TTC22, ST6GALNAC1, FBXO34, FXYD3, GALNT7, SHROOM3, FAR2, FERMT1, TRIM2, OCLN, AHCYL2, RAB4A, ARFGEF2, TDP2, ATE1,
PYROXD1, TNFRSF11A, TMEM45B, TJP3, EHF, PRR5L, KRCC1, INAVA, TOX3, EDEM3, COG2, AFDN, TMPRSS2, ATP9A, CHMP3, FARP2, PTPRK, PCDH1, STYK1, SNX30, AFTPH, SLC67A2, TMEM87B, KLF5, MAPK13,
PLEKHA7, SH3YL1, ARFGEF3, FNBP1L, VSIG10, PLEKHH1, MXI1, PI4K2B, MCU, DOP1B, ESRP1, NEURL1B, STRN, NEO1, NR1I2, FOXA1, MTM1, FHDC1, PRELID3B, CYP2J2, GDE1, NEDD4L, UNC13B, MFSD6, SLC16A9,
PDCD4, VIL1, ATP11B, MICAL2, CAMK2N1, TPMT, APPL2, SLC39A8, GUCY2C, ATP2C2, ACVR1B, CA1, SLC44A4, CLDN8, SYTL2, ST14, KLF3, SAMD5, GSR, HSD17B4, ESRP2, NIPAL1, EEIG2, SOWAHC, PLA2G4F,
UBL3, PLS1, ILDR1, PWWP2A, PLEKHG6, USH1C, RETREG1, KIF13B, NPY4R, PLCD3, ABCD3, KDM1B, SMIM14, DSC2, MYO1D, SLC25A46, AKAP19, CASK, MRPS35, DAB2IP, CCDC68, MTMR11, FFAR4, STX3, PDE3A,
GALNT5, LGALS4, CDX1, MECOM, CAPN5, LIMA1, SLC26A2, PPARG, TPD52, WSB2, SLC22A23, SPINT2, ACSS2, NEK3, B4GALNT3, CDC42SE2, SEMA4G, HIGD1A, PPP2R5A, PRDX6, CRYBG1, TJP2, NPY4R2, LBR, PITPNM3,
SPON1, SNX4, GRTP1, ATP1B1, CDHR1, DDX60, GNAQ, PACSIN2, PTPRD, TMCO1, PRLR, BMP3, PREP, PTPN3, PRKAA1, PTK6, CD2AP, UGT8, LMBRD2, SLC60A1, PHKB, SLC30A9, PADI2, PDE8A, PIK3C2B,
ABHD3, PID1, STK24, CLCN2, CLIC5, MBOAT1, PLCB4, RNPEP, AOC1, COBL, HEBP2, CKB, MAGI3, PPARGC1A, MYH14, RALGAPA2, TRIQK, SLC35F5, GIPC1, SLC4A4, PDCD6IP, PAPSS2, SLC44A1, ARHGAP42, CA12
